Organism: Homo sapiens
Source: miEAA, GO Annotations indirect mature

microRNAs (60):
hsa-miR-106a-5p, hsa-miR-106b-5p, hsa-miR-1277-5p, hsa-miR-145-5p, hsa-miR-146a-5p, hsa-miR-155-5p, hsa-miR-17-5p, hsa-miR-186-3p, hsa-miR-190a-3p, hsa-miR-204-5p, hsa-miR-20a-5p, hsa-miR-20b-5p, hsa-miR-211-5p, hsa-miR-2467-5p, hsa-miR-25-5p, hsa-miR-26b-5p, hsa-miR-302a-3p, hsa-miR-302b-3p, hsa-miR-302c-3p, hsa-miR-302d-3p, hsa-miR-302e, hsa-miR-372-3p, hsa-miR-373-3p, hsa-miR-377-5p, hsa-miR-3924,
hsa-miR-4252, hsa-miR-4287, hsa-miR-455-3p, hsa-miR-4685-3p, hsa-miR-4731-5p, hsa-miR-5011-5p, hsa-miR-5089-5p, hsa-miR-512-3p, hsa-miR-519d-3p, hsa-miR-520a-3p, hsa-miR-520b-3p, hsa-miR-520c-3p, hsa-miR-520d-3p, hsa-miR-520e-3p, hsa-miR-520g-3p, hsa-miR-520h, hsa-miR-526b-3p, hsa-miR-5586-3p, hsa-miR-5589-5p, hsa-miR-574-5p, hsa-miR-6086, hsa-miR-619-5p, hsa-miR-6499-3p, hsa-miR-6506-5p, hsa-miR-6516-5p,
hsa-miR-658, hsa-miR-6753-3p, hsa-miR-6777-3p, hsa-miR-6807-5p, hsa-miR-6825-5p, hsa-miR-6832-3p, hsa-miR-6867-5p, hsa-miR-7107-3p, hsa-miR-92a-3p, hsa-miR-93-5p

microRNA set: protein complex involved in cell adhesion (GO:0098636)
